# ECHINACEA PREPARATION

Organism: Homo sapiens
Source: DGIdb

Targets (4):
- CYP1A2 (cytochrome P450 family 1 subfamily A member 2): NCI
- IL1B (interleukin 1 beta): NCI
- IL6 (interleukin 6): NCI
- PRL (prolactin): NCI
